Disease: ketoacidosis due to monocarboxylate transporter-1 deficiency
Species: Homo sapiens
Database: GenCC gene-disease validity submissions
Identifier: MONDO:0014490

Genes (1):
- SLC16A1 (solute carrier family 16 member 1): moderate (semidominant, Ambry Genetics); definitive (autosomal recessive, Ambry Genetics); strong (autosomal recessive, Labcorp Genetics (formerly Invitae)) PMID:25390740; strong (autosomal dominant, Labcorp Genetics (formerly Invitae)) PMID:25390740; 2 more
